# urea homeostasis

Organism: Homo sapiens
Source: miEAA, miRPathDB GO Biological process mature

microRNAs (2):
hsa-miR-1909-3p, hsa-miR-6722-3p
